AH/BAR superfamily
Homo sapiens, HGNC gene groups

References: PMID:26285709, PMID:30456600, PMID:28243699, PMID:27528616.

Identifier: HGNC group 1292
Child terms with annotated genes: I-BAR domain containing (5); F-BAR domain containing (23); N-BAR domain containing (12); PX-BAR domain containing (12); BAR-PH domain containing (16); AH domain containing (5); AH/BAR family Rho GTPase activating proteins (14); BAR and Dbl domain containing (3)

I-BAR domain containing (5):
BAIAP2L2, MTSS1, BAIAP2, MTSS2, BAIAP2L1

F-BAR domain containing (23):
- SRGAP2C (SLIT-ROBO Rho GTPase activating protein 2C)
- PSTPIP2 (proline-serine-threonine phosphatase interacting protein 2)
- FCHSD1 (FCH and double SH3 domains 1)
- ARHGAP4 (Rho GTPase activating protein 4)
- ARHGAP45 (Rho GTPase activating protein 45)
- NOSTRIN (nitric oxide synthase trafficking)
- PSTPIP1 (proline-serine-threonine phosphatase interacting protein 1)
- SRGAP2 (SLIT-ROBO Rho GTPase activating protein 2)
- SRGAP2B (SLIT-ROBO Rho GTPase activating protein 2B)
- FCHO2 (FCH and mu domain containing endocytic adaptor 2)
- FES (FES proto-oncogene, tyrosine kinase)
- FNBP1 (formin binding protein 1)
- FNBP1L (formin binding protein 1 like)
- PACSIN3 (protein kinase C and casein kinase substrate in neurons 3)
- SRGAP3 (SLIT-ROBO Rho GTPase activating protein 3)
- PACSIN1 (protein kinase C and casein kinase substrate in neurons 1)
- TRIP10 (thyroid hormone receptor interactor 10)
- FCHSD2 (FCH and double SH3 domains 2)
- FCHO1 (FCH and mu domain containing endocytic adaptor 1)
- SRGAP1 (SLIT-ROBO Rho GTPase activating protein 1)
- PACSIN2 (protein kinase C and casein kinase substrate in neurons 2)
- FER (FER tyrosine kinase)
- GAS7 (growth arrest specific 7)

N-BAR domain containing (12):
BIN2, ARHGAP17, SH3GL3, BIN1, SH3GL1, SH3GL2, BIN3, SH3GLB1, SH3BP1, AMPH, SH3GLB2, ARHGAP44

PX-BAR domain containing (12):
- SNX1 (sorting nexin 1)
- SNX30 (sorting nexin family member 30)
- SNX2 (sorting nexin 2)
- SNX32 (sorting nexin 32)
- SNX7 (sorting nexin 7)
- SNX33 (sorting nexin 33)
- SNX5 (sorting nexin 5)
- SNX6 (sorting nexin 6)
- SNX18 (sorting nexin 18)
- SNX9 (sorting nexin 9)
- SNX8 (sorting nexin 8)
- SNX4 (sorting nexin 4)

BAR-PH domain containing (16):
AGAP2, ACAP1, AGAP11, AGAP5, ACAP2, ACAP3, ASAP1, APPL1, AGAP3, AGAP1, APPL2, ASAP2, AGAP4, AGAP6, AGAP9, ASAP3

AH domain containing (5):
- ARFIP1 (ARF interacting protein 1)
- ARFIP2 (ARF interacting protein 2)
- ICA1 (islet cell autoantigen 1)
- ICA1L (islet cell autoantigen 1 like)
- PICK1 (protein interacting with PRKCA 1)

AH/BAR family Rho GTPase activating proteins (14):
ARHGAP10 ARHGAP17 ARHGAP26 ARHGAP29 ARHGAP4 ARHGAP42 ARHGAP44 ARHGAP45 GMIP OPHN1 SH3BP1 SRGAP1 SRGAP2 SRGAP3

BAR and Dbl domain containing (3):
- ARHGEF37 (Rho guanine nucleotide exchange factor 37)
- ARHGEF38 (Rho guanine nucleotide exchange factor 38)
- DNMBP (dynamin binding protein)
